Organism: Homo sapiens
Source: ChEA3 tissue library, fibroblast
Content: genes co-expressed with the factor in samples of this tissue

Co-expressed genes (300):
TRAM2 RAB11FIP5 MYOF KIRREL1 MPRIP EVC NDST1 TIMP2 ARHGAP23 CTIF ATP8B2 KIF13A AHNAK KANK2 MAP4 ARHGAP35 SETD7 NFIX TEAD1 TNRC18 NIBAN2 LRP10 TLN1 CACNA1C MYO1C
ZBTB47 LRP1 SNX19 ARHGAP21 MAN2B2 ATP2B4 NOTCH2 BCL9L CYTH3 ERGIC1 EXT1 WDTC1 LMO7 PACS1 MXRA7 PTPN21 DENND5A SNX33 RASA3 KHNYN CDC42BPB MRC2 TRAK1 LAMB2 PPP1R18
RGMB PEAK1 STAT6 AGPAT3 CD99L2 BACE1 ZBTB4 SASH1 AHRR PTPRM PEA15 ANKRD13A LAMC1 SYDE1 TMEM127 TFE3 CTSZ ESYT2 CAVIN1 TBC1D2B H6PD FAM20B BCL2L2 GNA11 CITED2
ADGRA2 FRMD6 GSK3B C6orf89 EHBP1L1 MED13L YAP1 MGAT1 ZZEF1 SKI PAM CNOT12 TRIM8 PIP5K1C LAMP1 TNS1 CTDSP1 ZMIZ1 PKD1 SLC9D1 DLST ADD1 AMOTL2 PLEC RAB11FIP3
PIEZO1 CHPF2 CICP14 UBE2Z TTC7A HDAC7 COL1A2 UBXN6 PLEKHM1 MAPKAPK2 MEF2D LRRFIP2 FN1 METRNL TGOLN2 CTDSP2 VASN HSPG2 CUEDC1 MYO9B ZC3H7B PPP1R9B PCYT1A ANKRD52 ABCA2
SIRPA ATP8B1 DAAM2 FBN1 ALPK2 SH3BP5L STIM1 GNAI2 ADCY7 PARVA MECP2 CIC TGFBR2 FLNC COL12A1 PDGFRB SRC TNS2 WIZ EGFR AP2A1 RPS6KA2 ARHGEF40 TBC1D9B HDLBP
RGP1 CHST3 PRRX1 FKBP10 TECPR2 EXOC7 OSBPL5 ATRN PLXND1 RUNX1 ABL1 RXRA BLTP2 SLC16A2 VGLL3 MMP2 NAV1 COL6A2 ANXA6 PLXNA1 PLEKHM2 IQSEC1 RAPGEF1 COL16A1 TLN2
MMP14 MTSS2 TRIOBP MLLT1 TOM1L2 DMPK SELENON EMP1 RIN3 ANO6 LASP1 CYBRD1 MAST2 FOSL2 ADAMTS2 INF2 MAP3K3 RUSC2 DNAJC13 RRBP1 ZFP91 CNTNAP1 FBLN2 SNX29 AP2A2
MLLT6 TRIO KCTD10 ACTN4 ELF4 LTBP2 ARHGEF11 MYO1D PINK1 PCDHGA12 MARVELD1 GIT2 CEP170B COL6A1 EPG5 ATP10A NRP1 ZCCHC24 NBR1 CD81 GBF1 PLXNB2 SLC38A10 RPTOR UBE3C
CLMP WIPF1 MAP4K4 ANXA11 DAB2 PPFIBP1 AC008522.1 C15orf62 FAM168B ST6GALNAC6 RIPOR1 ATP2A2 ABR DDR2 RP11-958N24.1 SAMD4A CHD3 FAM120A GPR107 RAI1 MGAT4B AHNAK2 CERCAM PAFAH1B1 IQGAP1
THBS2 PALM2AKAP2 ZDHHC5 APLP2 BIVM-ERCC5 MTCL1 RHOBTB2 DOCK10 RECK AMOTL1 ZFAND3 WDR82 MARCHF4 PRKCA GNB1 THRA CC2D1B ADAM33 GLIS2 COL6A3 MTCL2 SEC16A ZSWIM8 ADAMTS1 EHD2
SSTR1 MAP7D1 LOXL1 ANPEP FLNA CYB5R3 ZMYND11 FKBP9 VIM FARP1 SLFN5 MICALL1 SLC12A4 ARHGAP29 RIC8A NRBP2 PRKACA CCN1 ARHGEF2 RP11-1212A22.1 MINK1 TNS3 CAMTA2 FHIP2B PLCD3

Transcription factor: ZHX3 (zinc fingers and homeoboxes 3)
